# podocyte development

Organism: Xenopus tropicalis
Source: Gene Ontology annotations
Aspect: biological process
Evidence codes: IEA electronic annotation

The process whose specific outcome is the progression of a glomerular visceral epithelial cell over time, from its formation to the mature structure. A glomerular visceral epithelial cell is a specialized epithelial cell that contains 'feet' that interdigitate with the 'feet' of other glomerular epithelial cells.

Genes annotated directly (1):
- srgap2 (SLIT-ROBO Rho GTPase activating protein 2): acts upstream of or within, IEA

Identifier: GO:0072015
Synonyms: glomerular visceral epithelial cell development
Parent terms: is a glomerular epithelial cell development; part of podocyte differentiation
